Organism: Homo sapiens
Source: DSigDB
Evidence: Therapeutic Target Database

Inhibitor (4):
PDE4B, PDE4A, PDE4C, PDE4D

Compound: (R)-(-)-Rolipram
